Myotragus balearicus: curated Gene Ontology annotations
Source: UniProt-GOA
Evidence codes: ISS sequence or structural similarity

mitochondrial inner membrane (cellular component, GO:0005743)
- MT-CYB (Cytochrome b): located in, ISS
